Organism: Homo sapiens
Source: Harmonizome dataset DisGeNET Gene-Disease Associations
Set type: disease
Association: gene-disease associations curated from genetic association studies
Measurement: genetic association by data aggregation from genome-wide association and other genetic association studies

Genes (15):
- ERAP1 (endoplasmic reticulum aminopeptidase 1)
- ERAP2 (endoplasmic reticulum aminopeptidase 2)
- GEM (GTP binding protein overexpressed in skeletal muscle)
- HLA-A (major histocompatibility complex, class I, A)
- HLA-C (major histocompatibility complex, class I, C)
- HLA-DQA1 (major histocompatibility complex, class II, DQ alpha 1)
- IFNG (interferon gamma)
- IL17A (interleukin 17A)
- KIR2DL2 (killer cell immunoglobulin like receptor, two Ig domains and long cytoplasmic tail 2)
- KIR2DS2 (killer cell immunoglobulin like receptor, two Ig domains and short cytoplasmic tail 2)
- KIR3DL1 (killer cell immunoglobulin like receptor, three Ig domains and long cytoplasmic tail 1)
- LNPEP (leucyl and cystinyl aminopeptidase)
- POU2F1 (POU class 2 homeobox 1)
- SLC22A1 (solute carrier family 22 member 1)
- TECPR2 (tectonin beta-propeller repeat containing 2)

Gene list: Birdshot Chorioretinopathy
Birdshot chorioretinopathy is a posterior uveitis characterized by multiple cream-colored, hypopigmented choroidal lesions in the fundus and a strong association with HLA-A29 and clinically presenting with blurred vision, floaters, photopsia, scotoma and nyctalopia. (Orphanet Rare Disease Ontology, Orphanet_179)
Link: https://www.disgenet.org/browser/0/1/0/C1853959
